Hoxc10 (homeobox C10)
Mus musculus, TransmiR v3, ChIP-seq

Level 1: binding at a predicted promoter (61):
- mmu-let-7a-2
- mmu-mir-100
- mmu-mir-101c
- mmu-mir-10a
- mmu-mir-12196
- mmu-mir-12202
- mmu-mir-124-1
- mmu-mir-124b
- mmu-mir-125b-1
- mmu-mir-128-2
- mmu-mir-1291
- mmu-mir-130c
- mmu-mir-1893
- mmu-mir-1895
- mmu-mir-1897
- mmu-mir-1905
- mmu-mir-1906-1
- mmu-mir-1945
- mmu-mir-1956
- mmu-mir-219a-1
- mmu-mir-219c
- mmu-mir-21c
- mmu-mir-3062
- mmu-mir-3074-1
- mmu-mir-3078
- mmu-mir-340
- mmu-mir-489
- mmu-mir-5104b
- mmu-mir-5124b
- mmu-mir-5625
- mmu-mir-6335
- mmu-mir-6336
- mmu-mir-6357
- mmu-mir-6369
- mmu-mir-6370
- mmu-mir-6411
- mmu-mir-653
- mmu-mir-669n
- mmu-mir-676
- mmu-mir-684-1
- mmu-mir-6906
- mmu-mir-6930
- mmu-mir-6935
- mmu-mir-6954
- mmu-mir-6980
- mmu-mir-6981
- mmu-mir-6995
- mmu-mir-7005
- mmu-mir-7051
- mmu-mir-706
- mmu-mir-7061
- mmu-mir-710
- mmu-mir-7224
- mmu-mir-760
- mmu-mir-7655
- mmu-mir-7670
- mmu-mir-7687
- mmu-mir-770
- mmu-mir-8120
- mmu-mir-872
- mmu-mir-879

Level 2: binding at a promoter supported by high-throughput data (9):
mmu-mir-615, mmu-mir-181b-2, mmu-mir-721, mmu-mir-10b, mmu-mir-6987, mmu-mir-688, mmu-mir-181a-2, mmu-mir-219a-2, mmu-mir-5124a
